Organism: Homo sapiens
Source: DSigDB
Evidence: ChEMBL activity

Targets (1):
- NFE2L2 (NFE2 like bZIP transcription factor 2): Potency 12995.3 nM

Compound: Tretazicar
